GWAS Catalog SNP-Phenotype Associations
Organism: Homo sapiens
Source: Harmonizome
SNP-phenotype association p-values curated from published GWAS

ZNF614 (Bronchodilator response in asthma (inhaled corticosteroid treatment interaction))
CERS2, SS18, LDB2 (Rhegmatogenous retinal detachment; A type of retinal detachment associated with a retinal tear, that is, with a break in the retina that allows fluid to pass from the vitreous space into the subretinal space between the sensory retina and the retinal pigment epithelium. (Human Phenotype Ontology, HP_0012230))
HNF1A, EXOC3L4, RORA (Gamma gluatamyl transferase levels; Serum gamma-glutamyl transferase level measurement is the quantification of gamma-glutamyl transferase in blood. Gamma-glutamyl transferase is used as a marker for liver/bile duct problems and alcohol abuse. (Experimental Factor Ontology, EFO_0004532))
CAMKMT, SLC6A20, SLC19A4P, SLC4A5 (Immune reponse to smallpox (secreted TNF-alpha))
GPR35, TCF4 (Sclerosing cholangitis and ulcerative colitis (combined))
AGBL1 (Psychosis (methamphetamine induced))
LRMDA (Response to tamoxifen in breast cancer)
CP (Serum ceruloplasmin levels; Quantification of some ceruloplasmin in the blood (Experimental Factor Ontology, EFO_0005139))
ALMS1P1, CEP89, TBX2, SLC22A2, SHROOM3 (Creatinine levels; A serum creatinine measurement is a measure of the metabolite creatinine performed in the serum, and is used in assessment of kidney function. (Experimental Factor Ontology, EFO_0004518))
XKR4, LOC102467146 (Serum thyroid-stimulating hormone levels)
PDE4B, PNPLA5 (Staphylococcus aureus infection; Staphylococcus aureus infection is a bacterial disease caused by infection from the Staphylococcus aureus bacteria. (Experimental Factor Ontology, EFO_0005681))
ADK, CACNA1S (Permanent tooth development)
CCDC170 (Chronic myeloid leukemia; A myeloid leukemia that is characterized by over production of white blood cells. (Human Disease Ontology, DOID_8552))
CCDC192, TRAF3, TNIK (Brain imaging in schizophrenia (interaction); disease cluster belonging to disease group psych (Genetic Association Database))
KCNC4, SYT16, NAV3, PROM1, PROC (Self-rated health; The process of questioning an individual, usually by means of a survey to determine general health. (Experimental Factor Ontology, EFO_0004778))
OSBPL10 (Body mass index (education interaction))
PROCR, DNAJC6, MYH7B, ELMO1, FRMD6 (Anticoagulant levels)
SLC22A23, LOC101927066 (Antipsychotic-induced QTc interval prolongation)
SELENBP1, SMIM1, EPHA6 (Blood trace element (Cu levels))
STX18-AS1 (Congenital heart disease; OMIM mapping confirmed by DO. [SN]. (Human Disease Ontology, DOID_1682))
PIBF1 (Blood pressure measurement (low sodium intervention))
CFH, ARMS2, C3, CFB (Age-related macular degeneration (GA))
COL4A1 (Arterial stiffness; An Arterial stiffness measurement is the information output of a non invasive pulse wave velocity assay. Arterial stiffness is a predictor of cardiovascular mortality (Experimental Factor Ontology, EFO_0004517))
CCND3, TERT, PRKCE (Red blood cell count; The number of red blood cells per unit volume in a sample of venous blood. (Experimental Factor Ontology, EFO_0004305))
SCUBE2, CEP112, CDH4 (β2-Glycoprotein I (β2-GPI) plasma levels)
SLC35F1, GRID1, TMEM232, WWOX (Cardiac structure and function; disease cluster belonging to disease group cardiovascular (Genetic Association Database))
HECTD4, HNF1A, ZNF827, SPDYE9 (Gamma glutamyl transpeptidase)
RASGRF2, FLNB, ROBO2, SH2D3C, CSMD1 (Eating disorders (purging via substances))
CASC16, RAD51B (Breast cancer (male); disease cluster belonging to disease group cancer (Genetic Association Database))
NPRL3, BCL11A (Sickle cell anemia (haemolysis))
